Gene list: insulinlike
Species: Homo sapiens
Database: Harmonizome dataset GeneRIF Biological Term Annotations
Set type: biological term
Association: gene-biological term associations from literature-supported statements describing functions of genes
Measurement: association by literature curation

Genes (184):
IGF2R, MAP3K5, NR3C2, ADAM12, INSL5, STAT5B, ADIPOQ, HGF, KLK5, CLU, SP1, MIR21, PTK2, ABL1, GHR, AR, SRC, NAGLU, PDCD5, TTK, PIK3CA, GREM1, PGR, CTNND1, PAWR,
PAPPA, ELAVL1, IGFALS, SPHK1, FHL2, FOXO1, INSL3, PKD1, IGFBP3, PARP1, PTPN3, PDCD6IP, RARRES2, JAK2, EGR1, MIR195, IGF1R, IGFBPL1, MET, SLC12A4, RACK1, HTRA1, MIR145, HOXC6, ARRB1,
NEDD4, LY6K, ITGB1, VEGFA, TERT, CC2D1A, IGFBP2, ERBB3, EPO, ADAM9, H19, GSK3B, CNOT6L, NCOA3, GNRHR, TSHR, RXFP3, TGM2, MSTN, LYVE1, FLI1, GNAI3, STAT1, SS18, HLA-A,
IGF2BP3, CCN2, FTL, RET, STK11, IGFBP4, AKT1, DSP, PTPN11, CASP3, KL, FASLG, GHET1, TNF, CBL, ITGB3, DIO1, IGF2BP2, BMI1, MDM2, KITLG, EGFR, BCL2, EWSR1, FOXO3,
CNOT6, CDKN1A, LEP, TP53, GRK2, SHBG, INS, REST, BMP1, GHRL, WT1, NAMPT, PRKDC, IGF1, EDN1, STAT3, LGALS3BP, SDC1, KLF12, MAPK3, IFNG, KRAS, BCL2L1, INSR, E2F1,
ITGAV, BRCA2, AGT, SIRPA, GLI1, IGFBP1, GCG, SSX1, GH1, STAT5A, FOXO4, TWIST1, BDNF, CTSB, RXFP2, ANO1, EGF, ZFP57, CDH3, IL6, BRCA1, POLR2C, WWP1, PML, MYC,
IGFBP5, RXFP1, ERBB2, THBS1, ITGA5, SNCA, MIR7-1, ELN, IGFBP7, IGF2, EPHA2, LAPTM4B, TGFB1, IDE, MIR140, NRN1, IGFBP6, MAT2A, IRS1, ATM, MAPK1, RB1, TXNIP, RXFP4, PRKCE,
HIF1A, KLF6, INHBB, MN1, MIR223, IRS2, TIMP2, CSTA, HBEGF
